fumarate hydratase activity
Danio rerio, Gene Ontology annotations

Catalysis of the reaction: (S)-malate = fumarate + H2O.

Identifier: GO:0004333
Parent terms: is a hydro-lyase activity
Aspect: molecular function
Evidence codes: IBA biological aspect of ancestor; IEA electronic annotation; ISS sequence or structural similarity

Genes annotated directly (1):
- fh (fumarate hydratase): enables, IEA; ISS; IBA
